# NONHSAG011053

Organism: Homo sapiens
Source: miEAA, NPInter precursor

microRNAs (4):
hsa-mir-421, hsa-mir-194-2, hsa-mir-181c, hsa-mir-181d
